Organism: Xenopus laevis
Source: Alliance of Genome Resources disease annotations
Evidence codes: IEA electronic annotation

Associated genes (2):
- nup62.L (nucleoporin 62kDa L homeolog): implicated via orthology, IEA based on NUP62 (Hsa)
- vac14.L (Vac14 homolog L homeolog): implicated via orthology, IEA based on VAC14 (Hsa)

Disease: striatonigral degeneration
A sporadic neurodegenerative disease with onset in middle-age characterized clinically by Parkinsonian features (e.g., MUSCLE RIGIDITY; HYPOKINESIA; stooped posture) and HYPOTENSION. This condition is considered a clinical variant of MULTIPLE SYSTEM ATROPHY. Pathologic features include a prominent loss of neurons in the zona compacta of the SUBSTANTIA NIGRA and PUTAMEN. (From Adams et al., Principles of Neurology, 6th ed, p1075-6)
Identifier: DOID:4751
Synonyms: striatonigral atrophies; striatonigral atrophy; striatonigral degenerations
Parent terms: is a multiple system atrophy
